Gene list: NDUFA10
Species: Homo sapiens
Database: Harmonizome dataset Pathway Commons Protein-Protein Interactions
Description: NADH dehydrogenase (ubiquinone) 1 alpha subcomplex, 10, 42kDa. The protein encoded by this gene belongs to the complex I 42kDA subunit family. Mammalian complex I is the first enzyme complex in the electron transport chain of mitochondria. It is composed of 45 different subunits. This protein is a component of the hydrophobic protein fraction and has NADH dehydrogenase activity and oxidoreductase activity. It transfers electrons from NADH to the respiratory chain. [provided by RefSeq, Jul 2008] (NCBI Entrez Gene Database, 4705)
Link: http://www.ncbi.nlm.nih.gov/gene/4705
Set type: interacting protein
Association: protein-protein associations from low-throughput or high-throughput protein-protein interaction data
Measurement: association by data aggregation

Genes (252):
ARL1, UTP18, FLNC, RBM12B-AS1, EXOC8, HDAC11, ATP12A, NDUFB9, TCAF1, NDUFA11, NHERF1, AIFM1, STIP1, BABAM2, NDUFC2, DKC1, HJURP, PHIP, SDHB, TMT1A, BAG6, AKAP8L, RAP2B, UTP6, NDUFS5,
SUPT16H, WDR36, CLEC4M, DNAJB1, NDUFA7, OBI1, RIF1, THRAP3, WRNIP1, KRT10, NDUFS1, NUCKS1, ARMC10, SHMT2, H2AC13, ACIN1, NDUFS2, PRKDC, FOLH1, DNAJB6, PES1, CAND1, GEMIN2, NDUFA6, NDUFS7,
H3C2, NNT, NUP153, NDUFB7, DNAJA1, NDUFV3, GCFC2, NOP56, PAXBP1, ZNF326, CPSF6, NOLC1, SSR4, MYH9, HEATR1, PPP6R1, PPP6R3, SLC25A42, ALDH3A2, NUP85, PDCD11, NDUFA13, NUP98, NDUFA9, NDUFB8,
AGPS, NDUFB10, MCCC2, NDUFB11, MAGED1, SUGT1, UBR5, SMC3, NDUFS4, NDUFS3, DDOST, DNAJB4, CLPB, RRP12, RCN1, MPV17, NDUFA5, STAG1, RB1, HSPA8, PRKN, POLR2A, ZMYM2, POTEH, NDUFS6,
RBM34, DICER1, XAB2, XRCC5, ABRAXAS2, SRRM2, ADNP, KDM1A, DNAJA3, CDK5RAP3, ERLIN2, LGR4, DNAJB11, HSPA1B, SDF4, MTHFD1, ATG2B, TTF2, TTC27, SNW1, RPL30, AIP, UBC, MTDH, ZFR,
UBAC2, CEBPZ, FAHD1, RBM14, DNAJB12, NDUFV1, ZMPSTE24, TUBB8, MDN1, FECH, IGF2BP3, YLPM1, SMC4, BABAM1, MDC1, PNN, HSPB1, SRSF11, KBTBD3, WDR33, BDH1, YBX3, YBX2, NUDC, SEC16A,
NDUFA2, BRCC3, BAZ1B, AKAP8, OPA1, LMNA, SF3A1, INPP5D, WIPI2, DNTTIP2, BAG2, MRPL44, MRPS25, WDR74, PDIA5, TNPO1, VDAC2, SMC1A, LONP1, LAMTOR1, CALU, NDUFA8, BCLAF1, SON, MSH6,
SLC16A1, UIMC1, IK, MME, CPT1A, RBM28, ATP5PO, BAG3, IKZF1, HSD17B12, FAM234A, PRPF6, NDUFA12, ABRAXAS1, IMPDH2, RCN2, SUMO2, PCNA, TFIP11, SACK1F, NUP93, NDUFB5, H1-10, GEMIN4, UTP4,
DDX20, NUP133, MAIP1, RUVBL1, DNAJA2, NOP2, CAD, EEF1A1, UTP14A, EBNA1BP2, CCT4, NDUFB4, RUVBL2, PPP5C, NDUFV2, CCT3, NDUFB3, HHIP, ATAD2, MCM2, DNAJB2, UTRN, PML, GCN1, ABCC2,
COXFA4, SYNE2, RPS10, DDX27, TM9SF1, ATP5MF, RBM22, SMN2, NDUFS8, MYCBP2, SF3B2, ETV5, FAAH, HUWE1, RUNX1, POLR2B, MLF2, ECHDC1, PPAN, IRAK2, RPS23, RCOR2, IRAG1, RNF2, FLOT2,
RBM39, ATP2A3
